# cryoglobulinemia

Organism: Caenorhabditis elegans
Source: Alliance of Genome Resources disease annotations
Evidence codes: IEA electronic annotation

A hypersensitivity reaction type IV disease that involves large amounts of cryoglobulins in the blood which become thick or gel-like in cold temperatures.

Associated genes (11):
- pgp-3 (Multidrug resistance protein pgp-3): implicated via orthology, IEA based on ABCB1 (Hsa)
- pgp-5 (P-GlycoProtein related): implicated via orthology, IEA based on ABCB1 (Hsa)
- pgp-8 (P-GlycoProtein related): implicated via orthology, IEA based on ABCB1 (Hsa)
- pgp-2 (ABC-type xenobiotic transporter): implicated via orthology, IEA based on ABCB1 (Hsa)
- pgp-6 (P-GlycoProtein related): implicated via orthology, IEA based on ABCB1 (Hsa)
- pgp-1 (Multidrug resistance protein pgp-1): implicated via orthology, IEA based on ABCB1 (Hsa)
- pgp-4 (P-GlycoProtein related): implicated via orthology, IEA based on ABCB1 (Hsa)
- pgp-7 (P-GlycoProtein related): implicated via orthology, IEA based on ABCB1 (Hsa)
- pgp-9 (P-GlycoProtein related): implicated via orthology, IEA based on ABCB1 (Hsa)
- pgp-14 (P-glycoprotein 14): implicated via orthology, IEA based on ABCB1 (Hsa)
- pgp-12 (P-GlycoProtein related): implicated via orthology, IEA based on ABCB1 (Hsa)

Identifier: DOID:2917
Synonyms: cryoglobulinemias; cryoimmunoglobulinaemia
Parent terms: is a hypersensitivity reaction type IV disease; is a vascular hemostatic disease; is a Paraproteinemias
